peptide chain release factor N(5)-glutamine methyltransferase activity
Sus scrofa, Gene Ontology annotations

Catalysis of the reaction: L-glutaminyl-[peptide chain release factor] + S-adenosyl-L-methionine = N(5)-methyl-L-glutaminyl-[peptide chain release factor] + S-adenosyl-L-homocysteine + H+.

Identifier: GO:0102559
Parent terms: is a protein-glutamine N-methyltransferase activity
Aspect: molecular function
Evidence codes: IEA electronic annotation

Genes annotated directly (1):
- HEMK1 (HemK methyltransferase family member 1): enables, IEA
